Organism: Rattus norvegicus
Source: Rat Genome Database, Mammalian Phenotype annotations

Genes whose perturbation gives this phenotype (1):
- Zbtb16 (zinc finger and BTB domain containing 16): PMID:27727328

Phenotype: abnormal tail development
anomaly in the formation of the tail
Identifier: MP:0006281
Parent terms: is a abnormal tail morphology
